Organism: Drosophila melanogaster
Source: FlyBase phenotype annotations (phenotypic class, or the anatomical structure affected)

Genes whose perturbation gives this phenotype (1):
- Dr (Drop): Dr<Δ68> PMID:9486795

Phenotype: muscle cell of metathoracic lateral transverse muscle 4
Any muscle cell (FBbt:00005074) that is part of some metathoracic lateral transverse muscle 4 (FBbt:00058410).
Identifier: FBbt:00000579
Synonyms: T3 LT4 cell; T3 pet4 cell
Parent terms: is a metathoracic lateral transverse muscle cell; is a muscle cell of lateral transverse muscle 4; part of metathoracic lateral transverse muscle 4
